# Primary dystonia, DYT17 type

Organism: Homo sapiens
Source: Orphanet rare diseases and associated genes

Primary dystonia, DYT17 type is a rare, genetic, isolated dystonia initially presenting as torticollis, and later progressing to segmental or generalized dystonia. Dysphonia and dysarthria also occur later in the disease course.

Associated genes (1):
- DYT17 (dystonia 17): disease-causing germline mutation(s), PMID:18688663

Identifier: ORPHA:370103
Parent terms: is a Focal, segmental or multifocal dystonia
